Organism: Mus musculus
Source: miEAA, GO Annotations indirect mature

microRNAs (12):
mmu-miR-103-3p, mmu-miR-107-3p, mmu-miR-15a-5p, mmu-miR-1904, mmu-miR-1906, mmu-miR-3098-3p, mmu-miR-3102-3p, mmu-miR-342-3p, mmu-miR-377-3p, mmu-miR-384-3p, mmu-miR-541-5p, mmu-miR-684

microRNA set: regulation of response to endoplasmic reticulum stress (GO:1905897)
